ventral aorta
Danio rerio, ZFIN single-gene phenotypes, by affected structure or process

Outflow artery from the heart to the aortic arches.

Identifier: ZFA:0000604
Parent terms: is a artery
Aspect: zebrafish anatomy

Genes whose perturbation gives this phenotype (8):
- arhgef7b (Rho guanine nucleotide exchange factor 7b): (has fewer parts of type vascular associated smooth muscle cell) ca7Tg; ci5Tg + MO1-arhgef7b ZDB-PUB-120727-28
- ccdc80 (coiled-coil domain containing 80): (increased diameter) y1Tg + CRISPR1-ccdc80 ZDB-PUB-160706-6
- chd7 (chromodomain helicase DNA binding protein 7): (decreased length) chd7<sr5/sr5>; hu7185Tg ZDB-PUB-221227-3
- foxc1a (forkhead box C1a): (decreased length) foxc1a<ua1017/ua1017>; ca7Tg/+; ci5Tg/+ ZDB-PUB-190615-13
- fzd9b (frizzled class receptor 9b): (decreased amount) WT + MO2-fzd9b ZDB-PUB-190522-1
- kmt2d (lysine methyltransferase 2D): (misrouted) kmt2d<zy59/zy59>; la116Tg ZDB-PUB-190904-3
- ntn1a (netrin 1a): (separated from bulbus arteriosus) s843Tg + MO2-ntn1a ZDB-PUB-141030-1; (morphology) s843Tg + MO2-ntn1a ZDB-PUB-141030-1
- unc45a (unc-45 myosin chaperone A): (morphology) unc45a<tr12/tr12>; la116Tg; sd2Tg ZDB-PUB-080512-6
